Kinase: PRKAA1 (protein kinase AMP-activated catalytic subunit alpha 1)
Organism: Homo sapiens
Source: KEA3, prePPI library
Content: binding partners predicted by PrePPI

Interacting proteins (2161):
ANKRD26, CAPZA3, FYN, BCAT1, CBS, IL6R, ZFYVE28, PKNOX1, TMX1, STAT3, TTC14, CRBN, ATP5F1C, TLK1, PIK3C2G, MTMR2, CASK, MTUS2, CDKN2C, REPS1, VCP, ERG28, EGFR, SUPT16H, TBC1D31,
CCNI, TGFB1, PLA2G5, AIMP1, PRKCA, BCORL1, ERCC6, WASL, GUCY2D, AMHR2, PTBP3, FGFR3, AGL, TACR1, RB1CC1, PBX1, ZNF518A, FKBP5, TRIO, ANKZF1, INPPL1, ACAP1, PHKG1, CROT, CDK4,
MAP3K9, PLK3, CAND1, SMPDL3A, TCF7L2, CDK14, DUSP19, MALT1, RCHY1, PHKG2, PLAU, CREB1, SEC22B, FKBP14, SLC30A7, PI4KAP2, YWHAB, SCO1, ABHD5, TAOK3, MAP2K7, MRPL39, TP53RK, PHF20, RAB1A,
PAK5, CCNF, HDAC5, PRKAG2, SUN2, TUBA1A, CCDC8, ZFX, EIF3I, SCAF4, ALS2, NOS1, FN1, VPS52, VRK2, CCT6A, HMGB1, RAB14, ANKRD17, ADD1, SBK2, CASP8, GSK3A, EFCAB7, HSP90B1,
GNB5, ASB7, NEK3, SMARCA4, STXBP1, RPL19, MTMR6, LCK, CDK11A, PTGS2, PPP2R5A, PAK1, WDR44, ACTN4, ACTN3, IRAK1, AMPD2, DIPK2A, RPS6KA4, MAT1A, RBM17, HYOU1, TRIB2, SCARF1, FA2H,
DDX42, SIK3, C9orf72, NRBP1, GLS, TRIM38, MCAT, POLDIP3, ADORA1, PSMA3, SERBP1, CAMK1D, PDHA1, PRPF40A, BCL2L1, EMSY, NABP1, MTA2, TAF5L, CDK7, SMARCAD1, EIF5A, ARPC5, ORMDL2, SNX6,
TOMM34, TEC, BTG2, USP39, LYPLA1, TNIK, NCF1B, ARNT, PLPPR4, INVS, CPT1A, DGKK, SP1, PFKFB1, CDK5R2, LEPR, EDN1, PHGDH, UBA3, SOS1, SIN3A, NR0B1, MED10, HIPK2, VPS37B,
ILK, CDK3, EPB41L5, ARPC2, VAV1, NECTIN1, RPS6KA3, TCP1, STAMBP, RPS6KC1, ANKRD37, PPP1R12C, PEX1, KIT, UBR1, PRKAA1, LEF1, EHMT2, KANK1, ACVR1B, PRKAR2B, HPGDS, ITGB8, PAK3, RAD23B,
ANAPC4, STYK1, CABLES1, G3BP2, BMPR2, NEK6, BIRC3, INO80E, ARFGAP2, RP2, CD44, LSR, DCAF7, STK32A, RAPGEF6, TASOR2, ATP6V1D, CSTB, MRE11, BMP7, ABL1, HRAS, GRIK2, C6orf136, COMT,
ELP3, LSM1, PML, TAOK2, HCLS1, ANKRD1, NPC1L1, PPP1R16A, PGR, ZNF148, DNAJB4, PPP3CB, ECI1, LYST, VPS25, GTF2F2, SNX17, VHL, ZNF507, CDC16, MAP2K4, EIF5B, ALDH5A1, DEGS1, CAB39L,
HGF, GPCPD1, PNCK, DYRK4, PIK3R1, C1QTNF2, CAMTA1, CWF19L2, TSSK3, FANCL, FKBP9, LARGE1, PIK3CG, RPS26, NR3C1, A4GALT, EIF5, RYK, SFN, ECT2, BUB1, CLK4, PPARD, MDM4, SPTBN5,
SGK2, MASTL, GLUD1, ANKRD46, PLEKHA3, MYLK3, CDADC1, TRAF3, NOTCH4, GHSR, RIOK2, VPS36, CSNK1G2, ADK, SPRED1, SOCS1, TBP, WNK2, PA2G4, DIPK1A, EVI5, CSNK1E, YES1, GNB2, ASAP2,
ZDHHC13, HBP1, AAK1, HACD3, MIER1, GRK3, HNF1A, CARMIL1, THRA, STAT5A, OTUD4, FNTA, STK16, HDAC2, FBXO3, SENP1, OSTF1, UFD1, FIG4, ZC3H7A, PALS1, TARS1, CDK6, CSNK1G1, UBQLN1,
TRAF5, PSMD1, ABCA1, NFKBIZ, SON, MINK1, CLK3, DRG1, PPP1CB, MAP3K2, PDHX, CPE, ANKRD44, RO60, SEPSECS, RABL3, ROCK2, LCORL, PTK2B, DHH, EDF1, PI4KA, PHC2, PLEKHA4, SIVA1,
HCK, CRTC2, PLEKHA1, DLD, XPR1, MSX2, MAP4K3, CUTC, DYNC1I2, MYO1E, COQ8A, ATP11B, PDGFB, GNAO1, WEE2, THUMPD1, CCND2, APOC3, VAV3, ASB1, FABP1, LAMB3, GTPBP4, POTEF, CCNL1,
PARP1, DUSP10, POTEE, NR5A2, SMPD3, PMPCB, VAV2, LPGAT1, CAMK1G, ATRX, HECTD1, CDX4, GNB3, CCNA2, ECHS1, EPM2A, STK26, MAF1, SPEG, ACER1, FAF1, GRK7, ULK3, CD28, B2M,
ABCD1, SC5D, SRBD1, ANKRD16, ARID2, PDCD4, SP100, UBR2, PRKY, ANKRD36, RBM41, ADRA2B, FGFR2, PTGES2, ANKDD1B, CDK8, SRD5A1, ACACA, UACA, CSK, NR1I2, GRB10, SRSF10, APAF1, MAPK8IP1,
ACAA1, SPRED3, MARK1, ZNF24, FER, PIAS4, SMARCC2, RAD50, TANC1, NAGA, IRAK2, VCAM1, PGGT1B, PLCG1, ERN2, APOC2, PKMYT1, ABCG1, DYRK2, ERCC3, SNX30, BTF3L4, SMS, PSAPL1, CAMK1,
ACER2, CERT1, PDCD10, UBE2W, GNAI2, PPP2CB, HMGCR, DKK3, PRKACB, SAMD9, CILK1, NUAK2, ATG3, GRK5, BMI1, TNKS, SNX24, RAB6C, MOK, COPS2, IGBP1, MYO3A, PKN1, GRSF1, SMAD2,
MOB1B, HSPH1, PAICS, CIP2A, PIK3R4, RUFY2, SOD1, MTHFR, RWDD1, SLC25A28, FZR1, HSPA5, TOR1B, RPS6, LIFR, ARAP1, MSN, TSC22D4, NEDD4, AGAP5, C2CD5, ANK3, IL6, ROPN1, GNB4,
MAP3K12, OXSR1, ADIPOR2, DGKD, SACS, UBE2I, RBL1, CAMK2A, HSD17B11, HSD17B6, SMARCA5, NPLOC4, FDFT1, ADCY6, HSPA8, SBK1, NKX2-5, MAP2K1, SORBS3, NF1, UHMK1, SPTLC1, WEE1, NUS1, MYLK4,
MAP3K6, ANKRA2, PRG3, PRRC1, CYB5R1, LDLRAP1, HOOK3, CELF1, MET, BMP6, EED, PPP3CC, SYNJ2, ORMDL1, BCAT2, ACTR3, SPTBN4, PICALM, OGA, FKBP1A, NSFL1C, RPS27L, TRIB1, SMC3, PRKAR2A,
ATF1, OSBP, WDR59, CHD1, PC, ABL2, PIM1, NDUFS3, XRCC5, SH3GLB1, CIAPIN1, PLPP1, SATB1, SEC63, OSBPL11, MTOR, PARD3, DUSP7, SBNO1, MAPK8IP2, CLIP4, CDC23, SOCS6, TCEA1, ANKS6,
PAN3, RAB18, IL1B, APOA4, MADD, ITGB3, WDTC1, PLK4, FRS2, BARHL1, NCOR1, GABPB2, RPS4X, RRAS, PEX2, MBTPS2, NEDD1, IGFBP7, PSMD2, LMTK2, MAT2B, CDK5R1, CCNYL1, ANKRD54, PLOD1,
RTN4, UBE2D1, SERINC1, MLKL, PIM2, PDP2, MAPK7, PSMD6, ITFG1, NAP1L1, MAK, SFRP1, DARS1, EXOC6, NEK9, LHB, MDM2, ST8SIA6, ITGAV, ANKS1B, STK25, BECN1, ACSL5, KDR, HMGXB4,
PRKCD, PRKAR1B, HACD4, CERS2, MIF, CAMKK2, PLEKHB2, NXT2, CUL3, ANKRD30A, FADS3, STK33, DUSP1, WDR33, BLK, IP6K2, SEPTIN2, CHD8, MAPK8IP3, ACAP2, LAMTOR3, RUNDC1, EPHA1, LDLR, PDPR,
DAPP1, INS, AXL, RTKN, ASB14, SMAD1, ALOX5AP, DENND5A, TSSK6, UBB, PCBD1, CUL4B, RIOK1, PPP2R1B, ESPN, RWDD4, ANKRD27, INTS12, MAP3K10, RALA, EIF2S1, ST6GALNAC4, PRKCH, STAT1, BHLHE40,
COPS4, PHIP, TCF25, PRKAG1, SOCS4, BFAR, ATXN3, PLD1, BRAP, CDKN2D, RFC2, CORO1C, PLEKHF2, CDC27, PDGFRB, MAPRE1, CKS1B, CSNK2A1, HMGCS2, TPT1, CTR9, RPS6KA2, GNAT2, NLE1, ITGB1BP1,
PTK2, EPHA2, FGFR1, STK32C, SMAD7, ANKRD31, TRAF2, ERC1, SPTBN1, TBK1, SRF, RPS6KA6, CHUK, CREM, ARPC1B, PPP1R7, ITGA2, WDR11, FBXO8, LSS, ANKRD36B, DHX9, ZFR, MARCHF7, ZFYVE16,
MTMR8, MAPK12, IDI1, MKNK1, ARFGEF1, SLC25A24, FLT1, CTNNB1, UBE3A, MAPK9, TSSK2, CDKN1B, DCLK3, LEP, ING5, HDAC1, OSBPL2, BTAF1, SMC1B, PRDX2, DNAJB9, RCOR1, SKIC8, CDKL5, ARID4A,
ADRA2C, GNA13, FBXO7, CERS4, SLF1, RPL27A, HINT3, CAMK2G, PRKCZ, MAPK8, ST3GAL5, NEK4, PDP1, CAPZA2, GBA3, SMCHD1, PPP1R13B, NAA25, TTBK2, PDK4, GM2A, SPTLC3, WDR45B, TGIF1, WDR48,
TECR, CDS2, WDR70, ANKRD12, HTR2A, PTEN, PPT1, RPS6KB2, SLC30A9, CPT2, ACVRL1, TMOD3, SNX5, LPCAT2, MAP3K21, ITCH, PCYT1A, TSSK1B, DVL2, SBK3, HCAR3, PPP2R5D, CDC42BPA, MAP4K5, CCNG1,
CDKN2B, SAMD8, AFG3L2, PPP1R27, STK39, DNAJA2, PLK1, WRNIP1, CAPN2, CAPZB, PPP1R12B, PHAX, OSBPL1A, PSEN1, CDC40, ACTR8, POTEI, API5, ERBB2, GNAT1, UBE2H, NEK8, DGKZ, SQLE, SPAST,
KRAS, TNFAIP8, G6PD, PEX7, SORL1, MAPK3, CLK1, DAPK2, CSNK1A1L, TPM1, HMGCS1, CHRNB2, KCNK3, EPHB3, GPS1, GABARAP, CD2AP, SIAH1, RAPGEF2, PDK2, PRKCB, GOLGA2, CUBN, GLIS3, PRKG2,
CSNK2A3, AGFG1, CD74, ANKRD6, PLCG2, UBE2N, EGLN3, YAP1, SLC25A37, FASN, PM20D2, ATP1B1, PIK3CD, SIX4, SPTSSA, GUCY1A2, PRKCQ, GABPB1, SLC35D1, PDPK2P, ETNK1, MAP3K8, RBM7, TCEA3, ALG9,
CDC5L, ERBB4, SNX13, SPTBN2, NIM1K, OGT, RNF4, ETNK2, CALU, ERBB3, NOTCH2, PRAG1, ANKRD13B, ING3, ADRB2, GNA11, NFKBIA, MAP4K4, ATP1A1, MAPK15, VLDLR, NEDD4L, GOLGA4, CUL5, SOCS3,
G3BP1, MAP3K11, LIG4, USP14, CDK11B, HIPK4, CSNK2B, SEH1L, HMBOX1, IRAK4, CFLAR, TPPP, PLPP5, HEXB, PRKD1, TBL1XR1, VPS54, NAA15, ZFYVE9, KIF5B, ANKFY1, RPS11, CLN3, AURKC, RASA1,
HLCS, SH3RF1, CHMP5, CIDEA, PTP4A2, SPHK2, CCL2, BRAF, SET, PPM1B, TFCP2L1, FPGS, BARD1, HIPK1, KLHL7, PTCD3, MYL9, SYK, EIF4E, AR, STK36, B3GALT1, GRK2, BMPR1A, PRKAB2,
VRK3, APOA5, CAMKK1, GMFB, FGD4, CSNK1G3, SNX3, MUL1, TRAF4, RBM27, HACE1, MYLK2, GIMAP5, PPIP5K2, ANKRD42, CAT, SFTPB, SH2D3C, WNK1, FUBP3, NR2E3, GTF2H1, APOB, ANKRD65, TGFB3,
SPTB, HORMAD1, EXOC6B, PDGFRA, VPS37A, TXNIP, PLA2G6, DENR, OSBP2, SLC30A5, NRBP2, GPR65, ANKRD23, WWP1, PSEN2, POGLUT3, MAP2K2, ARHGEF28, BRSK1, ARHGEF38, DAXX, ARF6, DAG1, COQ10B, HEXIM1,
ZCCHC7, FITM2, C10orf88, CCNC, TCEA2, GORASP2, PSMD11, TANC2, NHLRC2, MAP2K3, PI4KB, TNKS2, NR1H4, STN1, CHMP2B, STX12, PKIB, NEK2, ADD2, OSBPL8, PPP3R1, LHCGR, SACM1L, NOL3, PHF20L1,
EXOC8, MTR, MYO3B, PBK, ALOX12, CDKN2A, ST6GALNAC6, RGS3, MTF1, CRNKL1, STK38, ERN1, PDE3B, EVA1C, NUP43, MAPK11, SCAP, USP22, USP47, RAB5A, GNAS, PPP2R5C, CDC37, PIAS1, TBC1D15,
TRIM27, USP3, CSNK1A1, ALDH2, BAG5, MIER3, GPAM, NAB1, KALRN, PAPOLG, POTEJ, PLA2G4A, AP1M2, EIF4E1B, SLC30A1, STRADB, BRCA1, TAOK1, MAST2, NR4A2, PPM1F, B4GALT4, NRAS, PRKAA2, SMARCE1,
CDK5, SPTAN1, EIF3B, HTATSF1, MAPKAPK3, SRPK2, SEL1L, TFG, NUAK1, TGFBR1, SPRED2, CASKIN1, ANKRD30B, RPS4Y2, PTGDS, EIF3M, FBXW11, CRYAB, COPB1, TRIP6, ITGA4, MLX, PSMD12, HSD17B7, SGPP1,
STRAP, ZZZ3, PFKFB3, PRKCI, SNX1, EP300, ACVR1, RBPJ, RBPMS, GOT1, DAPK1, RPS4Y1, POMK, MAT2A, MARK3, SCP2, DR1, SLC35A3, SGK3, AP1G1, PTPRC, MAP3K20, YME1L1, TRAK2, CDK18,
SLC9A6, FGR, MAST4, APOE, PPP1CC, TRIB3, IL1A, GNA14, ACACB, CELA3A, NKTR, MAP3K14, PCBD2, CD81, AGAP7P, LPAR3, PHF10, ST8SIA3, NR0B2, CYP7A1, CLN8, PPM1E, TRIM13, PRKRA, PIK3C2A,
PRKCG, RAI14, GNMT, SQOR, GTF2A2, ZAP70, ASB6, CDK16, MAP3K4, RIPK1, MYLK, ANKRD29, HOMEZ, RLIM, HSP90AA1, GLA, PPP2R1A, NCK2, FOXN3, APPBP2, AGAP4, DLAT, CFTR, RAB12, RIPK2,
RBM48, OS9, PAK6, CABLES2, MIB1, EIF2AK4, ELP2, PLCB4, SMARCD1, LRRK2, CUL2, P4HA1, ACTR3B, NR2C1, CYB5R2, DMPK, KCNMA1, KDM5A, C5AR1, BIRC2, ADIPOR1, PFAS, TBL1X, NRDC, CERS3,
TMEM131, PPP1R16B, RIOK3, MAP2K5, ITSN2, PRKAB1, TTN, CCNT2, PIK3C3, PLRG1, CERK, TM7SF2, AFAP1L2, SEC23A, ARFIP1, GBGT1, ARFGAP3, DEDD, NR2C2, USH1G, ACVR1C, SRC, MAPK6, FDPS, CBLC,
COQ7, CAPZA1, SIK2, PTK6, DNAJB1, YWHAZ, TRRAP, PHACTR3, WDR45, DCLRE1C, MRPL19, STAR, IKBKE, CHAF1B, SPTA1, ROR2, MOS, CCNQ, SMNDC1, ALDH1A3, RNMT, TSNAX, PIK3C2B, WDR12, IRAK3,
RPS6KA1, CAMK4, LCOR, INTS2, APP, DOK5, PCBP2, CCND3, GRB2, PIK3CA, UBE2B, EPHA10, MAP2K6, PMVK, FGFR4, ZEB2, PFKFB2, RNF14, TRERF1, PRLR, UBE2K, RBM18, VDAC1, COBL, TEX2,
MERTK, FEM1B, MSMO1, RBBP7, VDR, RPTOR, SRD5A2, CAV3, USP16, RNF146, L3MBTL3, GIN1, CCNK, SLK, PROK2, AKT2, ADM, EIF4EBP1, ZNF638, CUL1, SMARCA2, CYLD, EIF2AK2, MYLIP, BTRC,
HDAC6, IBTK, DDIT4, TEK, SQSTM1, PDCD5, KAT6B, CNBP, MAPKAPK5, AURKA, RGS4, DNAJA1, STK32B, KAT6A, HSPA4, STK17A, ITGA1, RNF168, TMX4, ASF1A, CDC42BPG, BTK, ASB4, ACVR2A, PAK4,
ANKLE2, EXOC1, ARPP19, GTF2B, APOM, DNAJA4, S1PR2, ARFGEF2, CDKL4, TP53BP2, ACOX3, SMAP1, HNRNPK, DDR1, CNOT7, RFXANK, DCLK1, DYRK3, TRPC1, PEX3, GRK1, ASAP1, TAF1, NAP1L4, BTBD7,
CDK1, ANKRD34B, NEK11, STRADA, GHR, MAP3K5, FUBP1, RHOT1, CCNE1, TAF5, ANKRD13C, MAP3K3, DUSP11, FKBP15, RPL23, DICER1, KRIT1, ANKDD1A, DYRK1B, ELOVL5, FNIP1, RALB, AGGF1, PEX5, FRK,
CHEK1, TNNI3K, CCNE2, KSR1, VRK1, CTBP1, CRAT, SNX4, TEX14, RIMBP3, RSF1, DNAJC13, EPHA4, ERLEC1, REST, CDKL2, CKS2, MVD, APPL1, TAF11, TRIM28, ZMYND11, ESR1, MFAP3, RAD54B,
SPTLC2, ANGPT1, STIP1, NUDT12, GAL3ST1, LATS1, EPRS1, ACBD3, UVRAG, DUSP16, TGFBR2, PPP2R2A, ANKRD50, IKBKB, STK31, LRRK1, PAFAH1B1, MAPK4, CAPN7, PLPP4, ANK1, MKNK2, FMR1, ZMPSTE24, ASB3,
RBBP4, HIF1A, PIM3, TIA1, TAF9, MAP4K2, CPT1B, SLC8A1, TTC33, PDK1, CREBBP, PGRMC2, CLK2, DBNL, CDC42, CSNK2A2, DCAF6, CLN6, RASA2, ST3GAL6, YWHAE, MAP3K15, STK4, LRP1, PLS3,
STK40, ESYT2, MAPK1, EPHB2, ADRA2A, SCYL3, PSMD10, ANKRD13A, STK17B, RANBP2, SGMS2, PKIA, EMC2, PLK2, SIK1, PCMTD1, DDX18, SUMO1, NR6A1, ROS1, HP1BP3, ELOA, ZNF292, OSBPL9, USP25,
CASP3, RAB6A, LIMK1, UBC, PDE6H, WNT4, ACSL1, BIN3, UBL3, NUDCD2, USP15, ARHGAP6, H2AZ1, RAB11FIP2, MVK, CAPG, SND1, STK38L, DDX3X, PRKAR1A, DYNLT2, CCNG2, CHORDC1, DDX5, HSD17B12,
SH2D3A, PLA2G15, GAL, CDK15, THOC3, CH25H, POLR1F, NTRK2, TBCK, ARHGEF18, NDUFAB1, TRMT11, UGDH, PSMC5, RDX, TXK, ASB10, TPI1, PPARG, FES, EDEM3, TMF1, ATG5, AMPD3, FUT8,
IRS2, ULK2, NBEAL1, SOWAHC, SMG5, ANKRD10, UBXN11, NPY5R, MAP3K1, NTRK1, ACVR2B, CDK2, GATA1, COPB2, IMPACT, SNW1, LATS2, PLD2, IFNG, MARK4, NF2, MARK2, CLCN3, FADS1, BMX,
AGTR1, HDLBP, TWF1, TAB2, CCNB1, TCERG1, SF3B1, GCLC, STAU2, AGAP11, SEC14L2, RBL2, STARD5, PPARGC1A, CDKL1, EIF2AK3, DDX46, RPS6KA5, FADS2B, PIK3CB, MAEA, WNK4, ANKS3, WWOX, SNX2,
EGLN2, FCHSD2, PSKH1, FXR2, YWHAH, RSKR, CMTR2, DAPK3, B4GALNT1, MTPN, RBM25, MAPK10, ALDH1A2, SRSF1, GSK3B, CDK13, CHRM5, TBC1D22B, ANGPTL3, CCL11, CAMK2D, CYP51A1, AKT3, APOA1, PRKG1,
SRPK1, NAA16, CDC7, BACH1, TES, KITLG, LRPPRC, CDK9, SUCLA2, KDSR, CCNP, CHRNA7, KSR2, PRKACG, GET4, UBE2NL, PASK, ISCA1, GCK, AIPL1, SLC9A1, MCL1, CCNYL2, ERGIC2, MAST1,
PJA2, STAM2, ANKRD2, SGPL1, PHF21A, PKM, DOCK7, NEK5, RAD1, CCDC82, SOCS5, ATP2C1, MIB2, DYRK1A, THAP1, NR2F2, PRKAG3, RB1, PRDX3, RYR1, BIRC5, PPP3CA, CHEK2, PTGES3, HSPD1,
SCPEP1, PIK3R2, SOS2, MUSK, PFKP, NR1H3, ST8SIA1, FOXO1, ZNF354A, NR4A1, AKAP10, SIRT1, FDXR, SHC1, AVP, CCNYL3, ANKEF1, TRIOBP, BIRC7, ARPC5L, SLC25A5, CDK19, NOTCH1, AKTIP, MDN1,
LPIN2, DEPTOR, ANKMY2, CASKIN2, TTK, UBE2Q2, SGMS1, ARL13B, ADNP, DDR2, ANKAR, EPHB1, LIPA, RFX6, BIRC6, CNTD1, AGAP6, PMS2, EEF2K, OLAH, TRAF6, NLK, ARPC1A, PDCD6IP, BAG4,
RPS8, CASP8AP2, LIMK2, CCNH, JAK2, TIE1, ASAH2, LEMD3, BABAM2, CELA3B, GNB1, HSD17B4, IL4, ING4, CCND1, NFKBID, DCLK2, P2RX7, MYSM1, PPP2R5E, UBA6, SUPT6H, WHRN, AADAC, PPWD1,
MELK, BUB1B, RPS16, ACSL6, PSKH2, RNF141, GNAI3, PPP2CA, PRKX, IRS1, ABCD2, N4BP2L2, GRK4, AKT1, BDH2, STX7, NEK1, SRSF11, USP7, EFNA1, DHX37, CCNT1, ESD, RPS10, ACTR3C,
APIP, HDAC3, STK24, PTBP2, CDKN1A, KIDINS220, ZBED1, CDK10, ABI2, FAM135A, CYB5R3, PSMA7, CUL4A, SPHK1, CAD, LASP1, CBX4, CCNY, RPL26, ADCY7, DCAF10, YWHAQ, RAP1A, MAPKAP1, ACBD6,
AURKB, AWAT2, CAMKV, KPNA1, RAB23, PDS5A, EPHA7, RORA, ASB12, UGP2, SCLT1, YWHAG, NEK10, DDA1, LYN, DHX15, RPS6KL1, HNF4A, RARA, MAPK14, ORMDL3, HIPK3, EZR, NEK7, EPS15,
NR4A3, ADIPOQ, ACADVL, ZMYND8, PSMD4, PXK, ASB2, AQP3, PDGFA, BAG3, CDC42BPB, TRAPPC6B, DGCR8, CERS5, ITSN1, EIF5AL1, CAV1, CYB5R4, IFT80, CTTNBP2, IKZF3, CNKSR3, SMPD2, RICTOR, TDRD3,
GNAQ, SMAD4, ATG16L1, SOCS2, GIT2, SRMS, ANKIB1, UBE2A, PECR, XPO1, IL6ST, OPA1, PIGK, NR1H2, VAPA, NKRF, URI1, SLTM, PDK3, PIH1D2, PLCE1, CDO1, AGAP1, STK35, CAMTA2,
PLK5, MAPK13, MAP3K13, PRKDC, ACER3, PPARA, PAPOLA, TTBK1, BCL3, HTR2B, LCA5, MTRR, GFI1, PIK3R3, RAF1, NSDHL, DEGS2, LPAR2, XIAP, SOAT1, RIPK3, SNRK, FSBP, PDIK1L, SGK1,
DDX10, DLG1, RXRA, FCHO2, ANKRD52, CHD2, CHM, INF2, SCYL1, PDE5A, FEM1C, AP2B1, CCNA1, ZBTB14, DDX60, DRD3, GAK, TRPA1, TLK2, CDC6, PEAK1, ACOT9, GLUL, QKI, ZNF451,
XPO4, RHOA, INSIG2, DHCR7, NUP50, LIN7C, GBA2, APTX, FAR1, PROK1, NSMAF, SNCAIP, LARP4, HOMER1, ACOX1, TBL1Y, ARHGDIA, TRIM37, GLS2, SCYL2, RNF7, TNK2, MMS19, MPHOSPH8, OBI1,
INSRR, CIT, PPM1A, RPS20, PPP1R2, PNMA5, CAB39, SNX14, NBN, CLINT1, INSR, RAD21, ST8SIA5, PIGA, AHR, PINK1, ASB8, SORBS1, SIX1, PRKACA, ELANE, PRPS1, ELAVL1, ROR1, ETFDH,
ZBTB33, PTPN11, TSSK4, ITK, UGCG, ADORA2B, ARHGAP29, FADS2, FGF2, DYNLT3, CSNK1D, STK11, PKN3, TLE5, ACSL4, ASB16, MPPE1, RPL35, PDLIM1, PPIL4, CEPT1, VPS4B, PTPA, LHX4, PLEK,
TBC1D13, GALC, PPP6C, FAF2, ATP2C2, APOA2, MSH6, B3GNT5, PAK2, EIF2AK1, KIF3A, STUB1, SRP9, MRPS10, CCL26, TSC2, IP6K1, FCMR, CDK17, USP2, GSKIP, KRT40, TESK2, FXN, ASAH1,
SYAP1, BBX, CRKL, SMAP2, HACL1, CTNNAL1, AGK, ANKRD11, P2RX1, ANKRD40, CBFB, GUCY1A1, CNPPD1, SMG1, HACD2, JAK3, MAP3K19, LIAS, ULK1, GALK2, TNF, MRTO4, PPP3R2, RNASEL, SLC35A1,
PEX13, STAT5B, CDC73, DNAJC21, STK3, CXCR4, ACLY, ESRRA, USP33, NFKB1, ACSL3, ADCY9, STARD3, PRKD3, SSX2IP, PPP1CA, BMPR1B, ANKRD49, MTMR7, GRK6, APC, RADX, SREBF2, SNCA, SMAD3,
ACADL, MLYCD, TNFSF4, NPC2, KIF16B, EPHA3, PDLIM5, TOR1A, STX16, PRKCE, ANKRD28, CYB5B, MAP4K1, ARAF, MAPKAPK2, SEC13, CRK, MORC4, ATR, HELLS, MATR3, RAD23A, DZANK1, PSAP, AMPD1,
HSP90AB1, RPAP3, TAF9B, MBIP, NCBP2, HSD17B2, PRKD2, MATK, SMC1A, ABI1, VDAC2, PLA2G1B, IGF1R, EGF, JAK1, POC1B, RPS6KB1, RAB27A, ASB15, CERS1, TEX30, MAST3, ATM, ATP8B1, USP10,
NFX1, RET, ATF7IP, SPOPL, LIPE, STKLD1, UGT1A9, PCBP3, GDNF, CSDE1, ALK, ZBTB35, ANKS4B, USF1, GNAL, FEM1A, PKN2, TNFRSF10B, SLC35C1, NR5A1, H2AZ2, TERF1, PAX4, PDPK1, EPHA5,
SMPD1, PROX1, TSC1, ZDHHC17, OXR1, RAC1, ALG13, CDC14B, BRSK2, CDK12, C2orf68, RECQL, GNAI1, RABGAP1, RHOT2, PPP1R12A, SENP5, GABPA, ZMYM2, F2R, ASPM, CDKL3, TRMT6, MAP3K7, NRG1,
CERS6, ULK4, PRP4K, SLC25A20, SGPP2, PDZD8, NFKBIB, NCK1, UTP15, ROCK1, DYNC1LI2
